Gene set: RS domain binding
Species: Homo sapiens
Database: Harmonizome dataset GO Molecular Function Annotations 2023
Description: Interacting selectively and non-covalently with an RS domain of a protein; RS domains are usually highly phosphorylated and characterized by the presence of arginine (R)/serine (S) dipeptides. The RS domain promotes protein-protein interactions and directs subcellular localization and, in certain situations, nucleocytoplasmic shuttling of individual SR proteins. They also play a role in splicing. (Gene Ontology, GO_0050733)
Link: http://amigo.geneontology.org/amigo/term/GO:0050733
Set type: molecular function
Association: gene-molecular function associations from curated gene annotations
Measurement: association by literature curation

Genes (2):
SRSF10 SRSF12
